# developmental and epileptic encephalopathy 66

Organism: Xenopus laevis
Source: Alliance of Genome Resources disease annotations
Evidence codes: IEA electronic annotation

A developmental and epileptic encephalopathy characterized by onset in the first days or weeks of life of seizures, global developmental delay with hypotonia, behavioral abnormalities, and dysmorphic features or ophthalmologic defects that has material basis in heterozygous mutation in the PACS2 gene on chromosome 14q32.

Associated genes (2):
- pacs2.L (phosphofurin acidic cluster sorting protein 2 L homeolog): implicated via orthology, IEA based on PACS2 (Hsa)
- pacs2.S (phosphofurin acidic cluster sorting protein 2 S homeolog): implicated via orthology, IEA based on PACS2 (Hsa)

Identifier: DOID:0080446
Synonyms: DEE66; early infantile epileptic encephalopathy 66; EIEE66; PACS2-RELATED CONDITION
Parent terms: is a early infantile epileptic encephalopathy; is a autosomal dominant disease; is a developmental and epileptic encephalopathy
